# P00032 Insulin IGF pathway mitogen activated protein kinase kinase MAP kinase cascade

Organism: Rattus norvegicus
Source: miEAA, miRWalk Pathways mature

microRNAs (10):
rno-miR-1-3p rno-miR-132-3p rno-miR-133b-3p rno-miR-144-3p rno-miR-206-3p rno-miR-212-3p rno-miR-290 rno-miR-320-3p rno-miR-335 rno-miR-378a-3p
